PMC6411037-NIHMS981149-supplement-4.xlsx-Table S3C-Table S3C List Of Human SP- PF- ST-EPNs And ST-EPN-RELA Gene Sets RELA
Homo sapiens, Enrichr library Rummagene transcription factors

Study: PMC6411037
Set type: gene sets mined from supplementary tables of open-access papers
Resource: https://rummagene.com/

Genes (152):
UBE2H, HPR, HOXA9, HCCS, TPM1, ABAT, ARIH1, TMOD1, HOXC10, FGF1, RPGR, EZR, CREBL2, PPP4R3A, ARPP19, OGT, PDLIM1, POLDIP3, MAP3K12, ZFR, SLC25A14, IL5RA, CHEK2, P3H2, STXBP1,
CD47, TGOLN2, WDTC1, INHBA, ITPR1, MSL3, ME1, ABCD2, CADPS2, NAP1L3, ANK3, TWF1, RNF216, MED12, ARHGEF28, SELENOT, CPEB1, LRRC2, SPATA6, SCAF11, DMD, SLN, HOXA7, KPNA1, KPNA6,
PRUNE2, MID1, TEX261, JAM2, SLIT3, MNS1, SCN9A, MAP3K2, FHL1, SLC9A6, HOXB6, UGP2, COX11, SLC35A2, BNIP2, FLNB, SEMA3A, INPP5D, CXXC4, CREBZF, NDN, ITGB5, SAXO6, LRRFIP2, JADE1,
HP, NR4A3, NDFIP1, TGFBR3, SHANK2, STAG3, CYP11A1, PHTF1, LIMS2, CCNH, TRDMT1, MORC4, SNURF, SCAMP1, INPP4A, HOXC6, UBR5, BEX2, VAMP5, AKAP9, SORBS1, KRR1, PON3, NFYB, TLR4,
POP5, CUBN, FOXA1, YIPF5, XRCC6, IGF1, RXRG, ARL1, NAB1, SNRPN, SUN1, DIMT1, OCRL, CLIP1, NIPSNAP3A, KCNMB1, MPDZ, SCN1A, EYA4, HIPK3, CAST, FAS, C1GALT1C1, AKAP13, KCNJ16,
RAB11A, IFT57, NIPSNAP3B, USP11, CNR1, BACH1, TMX4, HOXB7, CD99, NDE1, ATP4B, CIT, IDH3A, GLYR1, MDFIC, TACC2, WDR5B, VTN, BEX1, AGFG1, DENND2A, ANK2, TSR2, CFTR, MATN2,
IDS, TFF3
